# tryptophanyl-tRNA aminoacylation

Organism: Gallus gallus
Source: Gene Ontology annotations
Aspect: biological process
Evidence codes: IBA biological aspect of ancestor; IEA electronic annotation

The process of coupling tryptophan to tryptophanyl-tRNA, catalyzed by tryptophanyl-tRNA synthetase. The tryptophanyl-tRNA synthetase is a class-I synthetase. The activated amino acid is transferred to the 2'-OH group of a tryptophan-accetping tRNA. The 2'-O-aminoacyl-tRNA will ultimately migrate to the 3' position via transesterification.

Genes annotated directly (2):
- WARS (tryptophanyl-tRNA synthetase): involved in, IEA; IBA
- LOC101750690 (tryptophan--tRNA ligase, mitochondrial-like): involved in, IEA

Identifier: GO:0006436
Parent terms: is a tRNA aminoacylation for protein translation
Child terms with annotated genes: mitochondrial tryptophanyl-tRNA aminoacylation (1)
